Organism: Homo sapiens
Source: miEAA, GO Annotations indirect mature

microRNAs (13):
hsa-miR-1-3p, hsa-miR-1236-3p, hsa-miR-145-5p, hsa-miR-202-5p, hsa-miR-221-3p, hsa-miR-335-5p, hsa-miR-337-3p, hsa-miR-34a-5p, hsa-miR-412-3p, hsa-miR-4712-3p, hsa-miR-6515-3p, hsa-miR-6754-3p, hsa-miR-6837-3p

microRNA set: IPAF inflammasome complex (GO:0072557)
